PLK4 (polo like kinase 4)
Homo sapiens, KEA3, PTMsigDB library

Content: substrates from PTMsigDB

Substrates (7):
ACTR2 CCP110 CPAP FBXW5 PCM1 PLK4 STIL
